Transcription factor: Zfp36 (zinc finger protein 36)
Species: Mus musculus
Database: TFLink, small- and large-scale evidence

Targets (2):
Nfkb1, Il2
